Organism: Mus musculus
Source: Gene Ontology annotations
Aspect: molecular function
Evidence codes: IEA electronic annotation; ISO sequence orthology

Genes annotated directly (1):
- Rps9 (ribosomal protein S9): enables, ISO; IEA

Genes annotated directly: enables, ISO (4):
- Rpl6 (ribosomal protein L6)
- Rps13 (ribosomal protein S13)
- Rpl19 (ribosomal protein L19)
- Rpl8 (ribosomal protein L8)

GO term: 5.8S rRNA binding
Binding to 5.8S ribosomal RNA, a eukaryotic ribosomal RNA which forms a complex with 28S RNA.
Identifier: GO:1990932
Parent terms: is a rRNA binding
